Organism: Mus musculus
Source: miEAA, GO Annotations indirect mature

microRNAs (1):
- mmu-miR-743a-3p

microRNA set: malate dehydrogenase (NADP+) activity (GO:0046554)
